Gene set: GOBP_REGULATION_OF_KERATINOCYTE_DIFFERENTIATION
Species: Mus musculus
Database: MSigDB 2026.2.Mm, GO biological process
Description: regulation of keratinocyte differentiation
Exact source: GO:0045616

Members (45):
- Abca12 (ATP-binding cassette, sub-family A member 12)
- Alox8 (arachidonate 8-lipoxygenase)
- Cd109 (CD109 antigen)
- Cops3 (COP9 signalosome subunit 3)
- Cyp27b1 (cytochrome P450, family 27, subfamily b, polypeptide 1)
- Dsg1a (desmoglein 1 alpha)
- Dsg1b (desmoglein 1 beta)
- Dsg1c (desmoglein 1 gamma)
- Dsp (desmoplakin)
- Erbin (Erbb2 interacting protein)
- Errfi1 (ERBB receptor feedback inhibitor 1)
- Etv4 (ets variant 4)
- Extl3 (exostosin-like glycosyltransferase 3)
- Foxc1 (forkhead box C1)
- Grhl1 (grainyhead like transcription factor 1)
- Hoxa7 (homeobox A7)
- Krt14 (keratin 14)
- Krt15 (keratin 15)
- Krt36 (keratin 36)
- Krt84 (keratin 84)
- Macroh2a1 (macroH2A.1 histone)
- Macroh2a2 (macroH2A.2 histone)
- Med1 (mediator complex subunit 1)
- Msx2 (msh homeobox 2)
- Ncoa3 (nuclear receptor coactivator 3)
- Notch1 (notch 1)
- Numa1 (nuclear mitotic apparatus protein 1)
- Ovol2 (ovo like zinc finger 2)
- Ovol3 (ovo like zinc finger 3)
- Pkp1 (plakophilin 1)
- Prkch (protein kinase C, eta)
- Reg3a (regenerating islet-derived 3 alpha)
- Reg3g (regenerating islet-derived 3 gamma)
- Rock1 (Rho-associated coiled-coil containing protein kinase 1)
- Rock2 (Rho-associated coiled-coil containing protein kinase 2)
- Sfn (stratifin)
- Sgpp1 (sphingosine-1-phosphate phosphatase 1)
- Shoc2 (Shoc2, leucine rich repeat scaffold protein)
- Sprr5 (small proline rich protein 5)
- Srsf6 (serine and arginine-rich splicing factor 6)
- Tgfb2 (transforming growth factor, beta 2)
- Trp63 (transformation related protein 63)
- Vdr (vitamin D (1,25-dihydroxyvitamin D3) receptor)
- Zfp36 (zinc finger protein 36)
- Zfp36l1 (zinc finger protein 36, C3H type-like 1)
